# TG(20:3(5Z,8Z,11Z)/14:1(9Z)/20:5(5Z,8Z,11Z,14Z,17Z))

Organism: Homo sapiens
Source: Harmonizome dataset HMDB Metabolites of Enzymes
Set type: metabolite
Association: protein-metabolite associations by manual literature curation
Measurement: association by literature curation

Genes (34):
APOA1 APOA4 APOA5 APOB APOC3 APOE CD36 CEL CES1 CETP CPT1A CPT1B CPT2 DGAT1 DGAT2 LIPA LIPC LIPE LIPF LIPG LPL MGLL MOGAT1 MOGAT2 MOGAT3
MTTP P4HB PLB1 PNLIP PNLIPRP1 PNLIPRP2 PNPLA3 PNPLA4 SLC27A1

Link: http://www.hmdb.ca/metabolites/HMDB51009
